# RP11-383J24.1

Organism: Homo sapiens
Source: miEAA, NPInter mature

microRNAs (1):
- hsa-miR-106a-3p
